Transcription factor: ZNF287 (zinc finger protein 287)
Species: Homo sapiens
Database: ChEA3, GTEx co-expression library
Content: the 300 genes whose expression follows the factor's most closely across GTEx samples

Co-expressed genes (300):
ZNF629, TRMT61B, NUBPL, PTCD2, RNASEH1, ZNF584, PRKAG1, SRR, ALG11, WASHC5, DDX1, MBTPS2, NUP133, MRPS27, ZSCAN20, ZNF84, POLR2B, RIOK2, TIMM22, ALKBH8, DNAJC24, RPUSD2, ZCCHC4, DUS4L, MTX3,
POLR1F, UTP23, RAD1, FASTKD2, APOOL, YME1L1, KTN1-AS1, LSM1, MED1, DPH5, KLHL27, GEMIN5, SHQ1, SMG8, LCMT2, ZNF416, KIAA1143, MRM2, MRPS23, METAP2, ZNF501, NUP37, ERCC8, USP14, KCTD18,
CENPBD1P, METTL15, USP46-DT, STRAP, RRAGA, DCUN1D5, ZNF805, ZNF45, SSBP1, ZNF773, LRP12, SLC25A46, AP4E1, PSMC2, CCDC122, PPP1R8, DNAAF10, ZNF134, EIF2AK4, ABRAXAS2, ZNF699, MRPS16, UBXN2A, RPA1, DPH6,
STOML2, TRMT10C, IARS2, ZNF530, WBP4, RDH14, PARS2, PEX12, EXOC3-AS1, PPP5C, LINC00863, AIMP1, TSTD3P, EPRS1, NUDT6, KRR1, TTF1, NIF3L1, CHAMP1, LLPH, OPA1, EIF2S1, DHX29, RAD50, ZNF155,
ZNF322, ZNF221, ZNF337-AS1, PURA, UEVLD, ZNF383, GTF3C3, CRPPA, NUFIP1, UBE3C, LARP7, GUSBP5, ZNF197, WDR12, EEF1AKMT1, COPS8, MRPS18C, CCDC51, COPS4, MRPS22, ZNF778, ZBTB6, TIGD6, DBR1, RXYLT1,
PCDHGB4, KBTBD4, PET117, TSR1, ALG10B, ACTR8, METTL2A, GLUD1P3, ZNF283, PITPNA-AS1, PCDHGB3, PCDHGA11, CENPQ, DLST, PDHB, RRP15, URB1-DT, SDAD1P1, HOXC8, ZNF17, RPL7L1, CSNK2A1, C5orf22, BECN1, OGFOD1,
NSMCE2, RECQL, MFAP1, RNLS, UTP15, BTF3L4, ZNF225, KRABD2, ANAPC10, COQ6, PDAP1, AIRIM, PSMD7, PTPN14, PSMD1, MTCP1, FKTN, NDUFAF2, MED20, PCGF6, SCO1, CDC23, PRMT3, PRIMPOL, ZXDA,
KTI12, POLR1A, GFM2, ASCC3, LYRM2, CDC5L, COA7, CWC27, RPAP3, GTF2H3, ORC3, ZNF256, ZNF790, MTERF3, HMGN3-AS1, ZNF772, SMIM30, SMU1, RAP2C-AS1, LINC00630, BCL2L13, GAK, GNPDA2, DLD, ICE1,
ZIK1, MRPL1, RMP64, SATL1, GTF3C4, ANAPC1, FCF1, CALU, ZNF843, RMDN1, ZSCAN21, ABCF2, TIMM17A, DDX19A, SNRPB2, TTC27, SLC25A3, FTO, GTPBP8, TIPRL, TMEM186, NANP, MRPL15, ZNF619, POMK,
YAE1, CYB5R5, MRPL58, PSMA1, GTF2E1, TIMM23B, MRPL3, BRF2, RPP30, SMG1P6, ZNF880, TIGAR, SAAL1, DARS1, MRPL46, SP2-AS1, TRAPPC11, MRPL39, GBE1, HCCS, GAS5-AS1, MRPS30, YARS2, MAP10, ARL14EP,
EMC1, HAUS2, RRM1, DET1, TXNDC9, SCFD2, PARG, PSMB5, ZNF573, CPSF2, ASCC1, ZNG1B, MRPL44, PCDHGA7, TIMMDC1, CCDC127, MRPL22, UBA3, IMMT, ZNF649, CHM, TRAPPC2B, ELAC1, RWDD4, ALKBH3,
UBE3A, TSLIG3A, MAN1B1-DT, TATDN1, ZNF71, RPS2P32, MED6, NEXN, RAB3GAP1, ZNF132, FBXO22, MUL1, TRIM32, MTFMT, COPS2, ZNF717, ZNF234, SUCLG2-DT, NAA15, LIN9, TYW2, ZZZ3, HOXC-AS2, ZBTB11-AS1, HOXC-AS3
